Organism: Pseudomonas aeruginosa PAO1
Source: Gene Ontology annotations
Aspect: molecular function
Evidence codes: IBA biological aspect of ancestor; IEA electronic annotation

Genes annotated directly (1):
- panD: enables, IEA; IBA

GO term: aspartate 1-decarboxylase activity
Catalysis of the reaction: L-aspartate = beta-alanine + CO2.
Identifier: GO:0004068
Parent terms: is a carboxy-lyase activity
